Organism: Homo sapiens
Source: PathWhiz, Enrichment Map gene sets

Genes (21):
FDFT1 MSMO1 TM7SF2 HSD17B7 SOAT1 CYP51A1 GGPS1 PMVK ACAT2 FDPS SQLE EBP IDI1 MVD DHCR24 MVK SC5D LIPA NSDHL LSS HMGCR

Pathway: Risedronate Action Pathway
Identifier: PW000272
